Neck muscle weakness
Homo sapiens, DisGeNET, all sources

UMLS: C0240479
Class: Finding

Score 0.1 to 0.3 (49):
ACTA1, CAV3, CFL2, CHAT, CHRNA1, CHRND, CHRNE, COL13A1, CRYAB, DES, GFPT1, LAMB2, LMNA, MTM1, MUSK, MYH2, MYH7, MYL1, MYO9A, NEB, SCN8A, SLC18A3, SLC25A1, SLC22A5, SNAP25,
VAMP1, TOP3A, TPM2, TPM3, PABPN1, COLQ, TRIP4, KLHL41, SYNE1, GMPPB, PNPLA2, SELENON, SLC5A7, FA2H, TMEM43, SLC52A2, PYROXD1, MYPN, ORAI1, SLC52A3, SYT2, TGM6, AGRN, KBTBD13
